Compound: QUINESTROL
Species: Homo sapiens
Database: DSigDB
Evidence: approved drug, ChEMBL activity

Targets (3):
- IDH1 (isocitrate dehydrogenase (NADP(+)) 1): Potency 16360.1 nM
- ATXN2 (ataxin 2): Potency 31622.8 nM
- GMNN (geminin DNA replication inhibitor): Potency 13335.9 nM
